Organism: Homo sapiens
Source: Harmonizome dataset DisGeNET Gene-Disease Associations
Set type: disease
Association: gene-disease associations curated from genetic association studies
Measurement: genetic association by data aggregation from genome-wide association and other genetic association studies

Genes (18):
- ALDH3A2 (aldehyde dehydrogenase 3 family member A2)
- CCND1 (cyclin D1)
- CDKN1A (cyclin dependent kinase inhibitor 1A)
- EGFR (epidermal growth factor receptor)
- ERBB2 (erb-b2 receptor tyrosine kinase 2)
- HRAS (HRas proto-oncogene, GTPase)
- NQO1 (NAD(P)H quinone dehydrogenase 1)
- ODC1 (ornithine decarboxylase 1)
- PLA2G4A (phospholipase A2 group IVA)
- PTEN (phosphatase and tensin homolog)
- PTGES (prostaglandin E synthase)
- PTGS2 (prostaglandin-endoperoxide synthase 2)
- RBP1 (retinol binding protein 1)
- SOD2 (superoxide dismutase 2)
- SPRR1A (small proline rich protein 1A)
- TGFA (transforming growth factor alpha)
- TGFB1 (transforming growth factor beta 1)
- TP53 (tumor protein p53)

Set: Papillomatosis
Link: https://www.disgenet.org/browser/0/1/0/C0205875
